Compound: CGP-62464
Species: Homo sapiens
Database: Probes & Drugs

Targets (6):
- ABL1 (ABL proto-oncogene 1, non-receptor tyrosine kinase): biochemical pActivity 7.7
- ABL2 (ABL proto-oncogene 2, non-receptor tyrosine kinase): biochemical pActivity 7.7
- CDK1 (cyclin dependent kinase 1): biochemical pActivity 4.27
- EGFR (epidermal growth factor receptor): biochemical pActivity 6.3; cellular pActivity 5.52
- KDR (kinase insert domain receptor): biochemical pActivity 6.3
- SRC (SRC proto-oncogene, non-receptor tyrosine kinase): biochemical pActivity 7.0; cellular pActivity 5.46
